# Pelizaeus-Merzbacher disease

Organism: Mus musculus
Source: Rat Genome Database disease ontology annotations
Evidence codes: IAGP association of genotype and phenotype; ISO sequence orthology

A hypomyelinating leukodystrophy characterized by impaired myelin formation, nystagmus, spastic quadriplegia, ataxia, and developmental delay that has material basis in mutation in the PLP1 gene on chromosome Xq22.

Genes annotated directly (3):
- Gjc2 (gap junction protein, gamma 2): ISO from ClinVar PMID:15192806
- Plp1 (proteolipid protein (myelin) 1): IAGP from MouseDO; ISO from OMIM; ISO PMID:10425042; 2 more
- Rag1 (recombination activating 1): ISO from ClinVar PMID:25741868

Identifier: DOID:3210
Synonyms: Cockayne Pelizaeus Merzbacher Disease; diffuse familial brain sclerosis; HLD1; hypomyelinating leukodystrophy 1; PMD; sudanophilic leukodystrophy
Parent terms: is a hypomyelinating leukodystrophy; is a X-linked recessive disease
